DDIAS (Homo sapiens): relations recorded in curated interaction databases

DDIAS interacts with ACLY (BioGRID) [PMID 28079882]; ACTN1 (BioGRID) [PMID 28079882]; ACTN4 (BioGRID) [PMID 28079882]; CBY1 (BioGRID) [PMID 28079882]; ECM1 (BioGRID) [PMID 28079882]; EFEMP1 (BioGRID) [PMID 28079882]; FBLN1 (BioGRID) [PMID 28079882]; HSPA4 (BioGRID) [PMID 28079882]; MAF1 (BioGRID) [PMID 28079882]; MIF4GD (BioGRID) [PMID 28079882]; PLSCR1 (BioGRID) [PMID 28079882]; STUB1 (BioGRID) [PMID 28079882]; VCP (BioGRID) [PMID 23383273].